Disease: congenital symmetric circumferential skin creases 2
Species: Saccharomyces cerevisiae S288C
Database: Alliance of Genome Resources disease annotations
Description: A multiple benign circumferential skin creases on limbs characterized by folding of excess skin, which leads to ringed creases, primarily of the limbs, intellectual disability, cleft palate, and dysmorphic features that has material basis in heterozygous mutation in the MAPRE2 gene on chromosome 18q12.1-q12.2.
Identifier: DOID:0112243
Synonyms: CSCSC2; MAPRE2-related condition
Parent terms: is a autosomal dominant disease; is a multiple benign circumferential skin creases on limbs
Evidence codes: IEA electronic annotation

Associated genes (1):
- BIM1 (microtubule-binding protein BIM1): implicated via orthology, IEA based on MAPRE2 (Hsa)
